Phenotype: abnormal subcommissural organ morphology
Species: Mus musculus
Database: Mouse Genome Informatics, Mammalian Phenotype annotations of single-gene genotypes
Description: any structural anomaly of the circumventricular organ derived from ependymal cells that is located at the junction of the third ventricle and the cerebral aqueduct and which secretes somatostatin
Identifier: MP:0009716
Synonyms: abnormal SCO
Parent terms: is a abnormal secretory circumventricular organ morphology
Child terms with annotated genes: absent subcommissural organ (1)

Genes whose perturbation gives this phenotype (2):
- Socs7 (suppressor of cytokine signaling 7): Socs7<tm1Wsa>/Socs7<tm1Wsa> PMID:15494444
- Msx1 (msh homeobox 1): Msx1<tm1Bero>/Msx1<tm1Bero> PMID:12874124

Further genes annotated to more specific terms (1):
- Rfx4 (regulatory factor X, 4 (influences HLA class II expression))
